Smad9 (SMAD family member 9)
Mus musculus, TFLink, small-scale evidence

Targets (2):
- Bmpr1b (bone morphogenetic protein receptor, type 1B): inferred by curator [TRRUST]; PMID 10814522, 29087512
- Id2 (inhibitor of DNA binding 2): inferred by curator [TRRUST]; PMID 29087512, 22421219
